Organism: Homo sapiens
Source: Human Phenotype Ontology gene annotations

Genes with this phenotype in their diseases (4):
- HTRA2 (HtrA serine peptidase 2): 3-methylglutaconic aciduria type 8 (OMIM:617248, 1/5)
- MYO1H (myosin IH): central hypoventilation syndrome, congenital, 2, and autonomic dysfunction (OMIM:619482, 3/3)
- NUP214 (nucleoporin 214): encephalopathy, acute, infection-induced, susceptibility to, 9 (OMIM:618426, 1/3)
- TMEM218 (transmembrane protein 218): Joubert syndrome 39 (OMIM:619562, 1/4)

Phenotype: Hypopnea
Hypopnea is referring to breathing that is abnormally shallow.
Identifier: HP:0040213
Synonyms: Shallow breathing
Parent terms: is a Abnormal pattern of respiration
